# 7SK snRNP

Organism: Rattus norvegicus
Source: Gene Ontology annotations
Aspect: cellular component
Evidence codes: ISO sequence orthology

A ribonucleoprotein complex that contains the 7SK snRNA. The 7SK snRNP plays a central role in RNA polymerase II elongation control by regulating the availability of active P-TEFb.

Genes annotated directly (3):
- Hexim1 (HEXIM P-TEFb complex subunit 1): part of, ISO
- Larp7 (La ribonucleoprotein 7, transcriptional regulator): part of, ISO
- Mepce (methylphosphate capping enzyme): part of, ISO

Identifier: GO:0120259
Synonyms: snRNP 7SK
Parent terms: is a small nuclear ribonucleoprotein complex
